GO term: Mcs4 RR-MAPKKK complex
Species: Candida albicans SC5314
Database: Gene Ontology annotations
Description: A protein complex that consists of a phospho relay component and a MAPK cascade component. The complex is involved in signaling oxidative stress and osmostress.
Identifier: GO:1990315
Parent terms: is a protein-containing complex
Aspect: cellular component
Evidence codes: IEA electronic annotation

Genes annotated directly (2):
- SSK1 (mitogen-activated protein kinase kinase kinase): part of, IEA
- SSK2 (mitogen-activated protein kinase kinase kinase): part of, IEA
